Curated Gene Ontology annotations of one organism
Evidence codes: EXP inferred from experiment; IC inferred by curator; IPI physical interaction; ISS sequence or structural similarity

negative stranded viral RNA replication (biological process, GO:0039689)
- L (RNA-directed RNA polymerase L): involved in, ISS

negative stranded viral RNA transcription (biological process, GO:0039697)
- L: involved in, ISS

symbiont entry into host cell (biological process, GO:0046718)
- GP (Envelope glycoprotein): involved in, IC PMID:17545161

extracellular region (cellular component, GO:0005576)
- GP: located in, ISS

host cell cytoplasm (cellular component, GO:0030430)
- VP30 (Transcriptional activator VP30): located in, ISS
- VP40 (Matrix protein VP40): located in, ISS
- NP (Nucleoprotein): located in, ISS
- VP35 (Polymerase cofactor VP35): located in, ISS

host cell endomembrane system (cellular component, GO:0033645)
- VP40: located in, ISS
- VP24 (Membrane-associated protein VP24): located in, ISS

host cell late endosome membrane (cellular component, GO:0044185)
- VP40: located in, ISS

host cell plasma membrane (cellular component, GO:0020002)
- VP40: located in, ISS
- GP: located in, ISS
- VP24: located in, ISS

virion membrane (cellular component, GO:0055036)
- VP40: located in, ISS
- GP: located in, ISS
- VP24: located in, ISS

GTPase activity (molecular function, GO:0003924)
- L: enables, ISS

identical protein binding (molecular function, GO:0042802)
- VP30: enables, IPI with UniProtKB:Q77DJ5 PMID:17202263

lipid binding (molecular function, GO:0008289)
- GP: enables, EXP PMID:17545161; enables, IC (has input ChEBI:8984) PMID:17545161

protein binding (molecular function, GO:0005515)
- GP: enables, IPI with UniProtKB:O15118 PMID:27238017

Organism: Ebola virus - Zaire (1995)
